Organism: Caenorhabditis elegans
Source: Gene Ontology annotations
Aspect: cellular component
Evidence codes: IBA biological aspect of ancestor

Genes annotated directly (2):
- aha-1: part of, IBA
- ahr-1: part of, IBA

GO term: aryl hydrocarbon receptor complex
A protein complex that acts as an aryl hydrocarbon (Ah) receptor. Cytosolic and nuclear Ah receptor complexes have different subunit composition, but both contain the ligand-binding subunit AhR.
Identifier: GO:0034751
Synonyms: AhR complex; AHRC
Parent terms: is a signaling receptor complex; is a intracellular protein-containing complex
Child terms with annotated genes: nuclear aryl hydrocarbon receptor complex (1)
